# positive regulation of signaling

Organism: Xenopus laevis
Source: Gene Ontology annotations
Aspect: biological process
Evidence codes: IEA electronic annotation

Any process that activates, maintains or increases the frequency, rate or extent of a signaling process.

Genes annotated directly: acts upstream of or within, IEA (6):
htr6.L, erbb2.S, egfr.L, erbb2.L, erbb4.S, erbb4.L

Further genes annotated to more specific terms (202):
abl1.S, abra.L, abra.S, adam17.L, adam17.S, adcy8.L, adcy8.S, akt1.S, armc9.L, axin1.L, axl.L, axl.S, bambi.L, bambi.S, bid.S, brcc3.L, brd4.L, brd4.S, cartpt.L, cartptl.L, cartptl.S, casr.S, cd81.L, cdon.L, cibar1.L,
cibar1.S, crhr1.2.S, crkl.L, crkl.S, ctnnb1.S, dll1.L, dll1.S, eda.L, eda.S, eda2r.L, edar.L, edar.S, eef1e1.L, efna1.L, efna1.S, elapor2.L, ern1.L, ern1.S, ern2.L, ern2.S, extl3.L, extl3.S, fbxl15.L, fbxw7.L, fbxw7.S,
fgf1.L, fgf8.L, fgf9.S, fkbp1a.L, flcn.S, fmr1.L, fmr1.S, fzd4.S, gadd45g.L, gadd45g.S, gapdh.S, garem1.L, garem1.S, gck.L, gdf6.L, gpr137b.L, gpr37.L, gpr37.S, gpr37l1.S, grm5.S, hcst.S, hhex.L, hwa.L, ikbke.L, ikbke.S,
inhbb.L, irak1bp1.S, irs1.S, jak2.L, klhl22.L, klhl22.S, lamtor1.S, lamtor2.L, lamtor2.S, lamtor3.L, lamtor3l.L, lamtor4.S, lamtor5.S, lats2.L, lats2.S, lgr4.S, lgr5.L, lims1.L, lims1.S, lpar1.L, lpar1.S, ltbr.L, lurap1.L, lurap1.S, mak.L,
map2k7.L, map2k7.S, map3k10.L, map3k7.L, map3k7.S, mapk8.L, meis3.L, meis3.S, MGC145330.L, MGC145330.S, mid1.L, mtdh.L, mtdh.S, mul1.L, myd88.L, myd88.S, ndc80.S, nlk.2.S, pde8a.L, pde8a.S, pik3cg.S, pik3r1.S, pik3r5.S, plcg2.L, popdc1.L,
popdc1.S, ptk2b.S, rela.L, rell1.L, rell1.S, rell2.L, ripk1.L, ripk2.L, ripk2.S, rnf146.S, rraga.L, rraga.S, rragc.S, rragd.L, rragd.S, rspo1.L, rspo1.S, rspo3.L, rwdd3.L, sbno1.S, seh1l.L, seh1l.S, sh3rf1.S, shh.L, shoc2.S,
slc15a4.L, smurf1.L, smurf2.S, spdyc.L, spdyc.S, spring1.L, spring1.S, sulf1.L, sulf1.S, sulf2.L, sulf2.S, tab1.L, tab1.S, taok1.L, taok1.S, taok2.L, taok3.L, tbk1.L, terf2ip.L, tifa.L, tifa.S, tlr3.L, tlr7.L, tmem74b.S, tnfrsf19.L,
tnfrsf19.S, tnfsf10.L, tnfsf10.S, tnfsf10l.L, tpr.S, tradd.L, traf2.L, traf4.L, traf5.L, trim32.L, txndc15.L, ulk3.L, vangl2.L, vps35.L, vps35.S, wdr24.L, wls.L, wls.S, wnt11.S, wnt11b.L, wnt5b.S, xiap.L, zeb2.S, zic1.S, znf423.L,
zranb1.L, zranb1.S

Identifier: GO:0023056
Synonyms: positive regulation of signalling process
Parent terms: is a regulation of signaling; is a positive regulation of biological process
Regulates: positively regulates signaling
Child terms with annotated genes: positive regulation of receptor recycling (2); positive regulation of signal transduction (194); positive regulation of hormone secretion (4); positive regulation of synaptic transmission (2); positive regulation of Wnt protein secretion (3)
